hypertrophic cardiomyopathy 14
Homo sapiens, GenCC gene-disease validity submissions

Identifier: MONDO:0013197

Genes (1):
- MYH6 (myosin heavy chain 6): strong (autosomal dominant, Labcorp Genetics (formerly Invitae)) PMID:15735645 PMID:17311471; limited (autosomal dominant, Laboratory for Molecular Medicine); limited (autosomal dominant, PanelApp Australia) PMID:30681346
